Organism: Homo sapiens
Source: GenCC gene-disease validity submissions

Genes (1):
- COL12A1 (collagen type XII alpha 1 chain): strong (autosomal recessive, Labcorp Genetics (formerly Invitae)) PMID:8601036 PMID:24334604; definitive (autosomal recessive, LiferaOmics) PMID:24334604 PMID:34930662

Disease: Ullrich congenital muscular dystrophy 2
Identifier: MONDO:0014654
